membrane depolarization during cardiac muscle cell action potential
Macaca mulatta, Gene Ontology annotations

The process in which cardiac muscle cell membrane potential changes in the depolarizing direction from the negative resting potential towards the positive membrane potential that will be the peak of the action potential.

Identifier: GO:0086012
Parent terms: is a membrane depolarization during action potential; part of cardiac muscle cell action potential
Child terms with annotated genes: membrane depolarization during AV node cell action potential (4); membrane depolarization during SA node cell action potential (3); membrane depolarization during Purkinje myocyte cell action potential (2); membrane depolarization during bundle of His cell action potential (3); membrane depolarization during atrial cardiac muscle cell action potential (3)
Aspect: biological process
Evidence codes: IBA biological aspect of ancestor; IEA electronic annotation

Genes annotated directly (4):
- SCN2B (sodium voltage-gated channel beta subunit 2): involved in, IBA; IEA
- SCN3B (sodium voltage-gated channel beta subunit 3): involved in, IEA; IBA
- SCN1B (sodium voltage-gated channel beta subunit 1): involved in, IBA
- SCN4B (sodium voltage-gated channel beta subunit 4): involved in, IBA; IEA

Genes annotated directly: involved in, IEA (4):
CACNA1C, CACNA1D, SCN5A, SCN10A

Further genes annotated to more specific terms (4):
CACNA2D1 CACNB2 HCN4 TRPM4
